Transcription factor: BBX (BBX high mobility group box domain containing)
Species: Homo sapiens
Database: ChEA3 tissue library, osteoblast
Content: genes co-expressed with the factor in samples of this tissue

Co-expressed genes (300):
ZKSCAN8, LCA5, ZKSCAN1, ZRANB1, TMEM106B, ARID4B, VWA8, YTHDF3, GPATCH2L, NF1, RSF1, EXOC6B, UBR2, SCAF11, FBXO3, FBXW11, TTBK2, DOP1A, GPBP1L1, TRAPPC11, RRAGB, ARB2A, BRD10, WDFY3, SOS1,
MON2, ZNF436, ZNF81, BRAF, DCAF6, VPS50, TMCC1, TMEM47, BPTF, KIDINS220, TMEM184C, RANBP2, MPDZ, ANKIB1, CPD, UBN2, PSEN1, LONP2, RNF103, VPS13A, TBCEL, LRP6, UBR3, SECISBP2L, DNAJB14,
MIA3, HELZ, PHKB, ZBTB1, ZNF12, ZNF615, VPS13B, FRS2, SEL1L, PRRG1, ATP11B, ZC3H11A, HECTD4, CIPC, PUM1, SNX13, ATOSA, MAN1A2, RALGAPB, PLEKHM3, NBR1, CPNE3, ZMAT3, EPS15, ITSN2,
ZMYM2, JMY, GLS, PCYOX1, GOLM2, INPP4A, SAMD8, MIER1, AASDH, SERINC3, EEA1, PRKAR1A, HYCC2, TRIM13, FNDC3B, ATF2, MED23, RIMOC1, TUT7, ZNF91, DMXL1, DENND4A, ATRX, ASH1L, EXD2,
PLEKHA8, PFN1P2, RNF217, ARID4A, SAMTOR, KDM5B, PTAR1, MTMR3, RNF139, NCOA2, PIK3C2A, UBE4A, KMT2C, ZNF510, TBC1D12, GSK3B, SKIC3, WDR11, AKAP9, MORC3, RALGAPA1, EVI5, APPBP2, KIAA0232, USP34,
SCYL3, ZNF112, ZNF134, TP53INP1, PPM1A, CLCC1, WDR26, CLDN18, ZBTB11, ZNF160, ZNF322, WASHC4, RNF19A, C1orf198, ZNF234, TNKS2, RMDN2, PCNX1, ZNF638, USP9X, DTWD2, TRPC1, NUFIP2, ZFYVE9, RAB3GAP2,
RALGAPA2, RAB3GAP1, ZNF75D, MKLN1, KLHL27, STX17, UBXN7, INVS, GAB1, ZNF148, DCAF10, TM9SF2, ZNF800, ETFDH, GCC2, EIF4G3, TOR1AIP1, HCFC2, BLTP1, KRIT1, STX6, NCKAP1, DAAM1, PRKCI, KLHL9,
ZYG11B, CAPN7, SNRK, GNAQ, RIC1, LRRC37A16P, OXR1, REEP3, WDR7, SNX14, DSTYK, VPS13D, NAPEPLD, TAOK1, CDC42BPA, MSANTD4, CLIP4, DNAJC13, HECTD1, ZFC3H1, POLI, EXOC8, MICU3, LNPEP, VGLL3,
TMEM260, ZNF181, CYP2U1, SGMS1, BTRC, ZMYM5, RNF180, PKN2, NBEA, BCLAF3, AKAP11, MBD5, ZNF566, KBTBD7, FBN1, FEM1B, INO80D, GALNT11, CMTM4, ZNF708, PHC3, PIK3CA, HMBOX1, EFR3A, SLC9A6,
TTC14, XRN1, DBT, KLHL36, DCUN1D1, TRAM1, SIKE1, SNX19, MED13, TJP1, FAM8A1, ZXDB, TANC1, DPY19L4, SNX18, ATG2B, CATSPERE, ZNF248, MAML2, DNAJC16, ATAD1, OSBPL1A, NFAT5, DCUN1D4, TNKS,
DPP8, ZNF776, B3GALNT2, AFTPH, ASB7, RB1CC1, PIKFYVE, FBXL4, PLA2G12A, JMJD1C, FBXL17, MOSPD2, SERINC1, PREPL, CHIC1, TTC17, CEPT1, BTBD8, XPR1, ATRN, ZNF780B, COG3, MACF1, SPG11, EPM2AIP1,
ZMYM4, ZNF573, ZNF570, PIGN, RBM41, ZBTB33, ACAP2, NSD3, ANKRD17, ZNF623, CARF, ZNF671, HEATR5A, UBE2W, SOS2, VPS41, FAM13B, TRIM4, EDEM3, SETD7, RCOR3, EXOC4, PIAS1, CDK13, SPRED1
